Organism: Homo sapiens
Source: Enrichr library Rummagene signatures
Set type: gene sets mined from supplementary tables of open-access papers
Resource: https://rummagene.com/

Labelled up (208):
TMEM82 CARMIL2 NUAK2 SLC46A1 VIT TBX20 SPTBN5 RCAN2 ZNF488 GP5 MYL2 OTOA POU1F1 KLHL6 DLX6 CALD1 DDC TRIM55 HAVCR1 SMAD6 HSPB1 ABI3BP MAB21L4 ADCY8 TC2N
OTOP1 AGXT BMPER KCNC2 PPP1R9A CALN1 BAMBI IL13RA2 CDH5 KLHL32 MYOM2 PTPRT RASSF5 TNNC1 ABCC2 NMNAT3 FILIP1L SMARCA4 HPSE F2RL2 FGL1 DRD2 HSPB8 PDGFB SSPN
XK SYCP2 CPED1 RNF19B NKX2-8 SEMA5B AMPD1 FBLN5 RBPMS2 SCUBE2 ACTA1 UTS2R TNNT2 REM1 ACTC1 TAGLN TMPRSS4 ABCA13 GPR146 COLQ KCNJ16 CD109 DSCAM BEST3 LRRC56
SPEF2 ANGPT2 ARHGAP22 SH3TC1 DPYS MAP3K9 RDH10 DLG2 CCM2L MYH14 RNF212 DNAI7 COL6A2 TNNI2 ART4 PHF19 PPEF1 RAB38 BLK WDR31 C7 MARCO TTLL2 MYOM3 SYNPO2
AKAP6 GSC MYOM1 UNC45B RASD1 TMEM196 MECOM HSPB7 HCN4 FHL5 UNC93A SIAH3 TTN VWA3B CYP26A1 AQP8 TINAGL1 SMPX TBX2 MSX1 ASB15 SNAP91 NEFM PIEZO2 FES
GLDN MAB21L1 CARMIL3 CCNA1 DHRS3 FMO3 RBM47 ASB12 GABRG3 AKAP14 TSHZ2 CSRP3 EVA1A SMYD1 SSTR2 GUCY2C UPB1 ASB2 AGMO ME1 FAS SPNS3 RYR2 MAT1A BCL11A
FGG HTR2C RBM24 TMPRSS11D XIRP1 EN1 ZAP70 CDCP2 SLC67A1 LRTM2 TRPM8 POU2F3 SLC8A1 PGPEP1 ABLIM2 CLCN1 WNT5A CORO2A B3GALT5 DLL4 LOXHD1 SH2D4A DNAJC6 TECRL LMOD2
DPEP1 WAC EPHA10 NXNL1 AIFM3 LIX1 ADGRL4 FAM20A OTC GPC3 OR5AS1 MYBPC3 IGSF5 GRIN3A CCN4 LRAT CSRP2 HK3 TRPM6 ACTG2 ABCA7 CASZ1 PIGG DNAH1 KLHDC7A
CASR PKIB VWF GALNT9 SLC6A11 FLT1 HHEX F13A1

Gene set: PMC5728719-elife-28415-fig2-data1.xlsx-15 Front V 13 Leader DE Up txt-Name
Study: PMC5728719
